microRNA set: fatty acid elongase activity (GO:0009922)
Species: Mus musculus
Database: miEAA, GO Annotations indirect mature

microRNAs (55):
mmu-miR-466h-5p mmu-miR-546 mmu-miR-743b-3p mmu-miR-466m-5p mmu-miR-677-5p mmu-miR-190b-5p mmu-miR-466n-5p mmu-miR-340-5p mmu-miR-466j mmu-miR-665-3p mmu-miR-190a-5p mmu-miR-3102-5p mmu-miR-181a-5p mmu-miR-124-3p mmu-miR-374c-5p mmu-miR-694 mmu-miR-9-5p mmu-miR-466k mmu-miR-709 mmu-miR-369-3p mmu-miR-149-5p mmu-miR-188-5p mmu-miR-669m-5p mmu-miR-466d-5p mmu-miR-377-3p
mmu-miR-764-5p mmu-miR-298-5p mmu-miR-212-3p mmu-miR-15a-5p mmu-miR-362-5p mmu-miR-743a-3p mmu-miR-1195 mmu-miR-466h-3p mmu-miR-297a-5p mmu-miR-483-5p mmu-miR-1900 mmu-miR-425-5p mmu-miR-494-3p mmu-miR-1199-5p mmu-miR-17-5p mmu-miR-3966 mmu-miR-3078-5p mmu-miR-692 mmu-miR-466l-5p mmu-miR-3968 mmu-miR-1954 mmu-miR-667-3p mmu-miR-3089-5p mmu-miR-136-5p mmu-miR-219a-5p
mmu-miR-132-3p mmu-miR-28a-5p mmu-miR-708-5p mmu-miR-466i-5p mmu-miR-1306-5p
